# Persistent human papillomavirus infection

Organism: Homo sapiens
Source: Human Phenotype Ontology gene annotations

Human papillomaviruses (HPVs) are small oncogenic viruses. HPV has been shown to cause a variety of lesions and malignancies, which predominantly affect the anogenital region. Low-risk, non-oncogenic HPV types are associated with anogenital warts and recurrent respiratory papillomatosis while high-risk, oncogenic types are associated with cervical, penile, anal, vaginal, vulvar, and oropharyngeal cancers. Infection with anogenital HPV is usually asymptomatic and resolves spontaneously without consequences in the immunocompetent host. When disease does occur, the most common manifestation is genital warts, which may be small papules, or flat, smooth or pedunculated lesions. This resolution of HPV lesions is not generally seen in the immunosuppressed, resulting in severe, persistent and extensive manifestations of HPV disease.

Genes with this phenotype in their diseases (3):
- IL7 (interleukin 7): immunodeficiency 130 with HPV-related verrucosis (OMIM:618309)
- PIK3CD (phosphatidylinositol-4,5-bisphosphate 3-kinase catalytic subunit delta): Activated PI3K-delta syndrome 1 (ORPHA:693661, occasional)
- TMC8 (transmembrane channel like 8): epidermodysplasia verruciformis, susceptibility to, 2 (OMIM:618231)

Identifier: HP:0020114
Synonyms: Chronic HPV infection; Persistent HPV infection
Parent terms: is a Severe infection
